# Importin-beta, N-terminal domain

Organism: Homo sapiens
Source: Harmonizome dataset InterPro Predicted Protein Domain Annotations
Set type: protein domain
Association: protein-protein domain associations by sequence similarity to domain signatures
Measurement: association by computational motif search

Genes (17):
- XPO6 (exportin 6)
- XPO5 (exportin 5)
- IPO9 (importin 9)
- TNPO1 (transportin 1)
- IPO8 (importin 8)
- XPO1 (exportin 1)
- IPO5 (importin 5)
- IPO4 (importin 4)
- KPNB1 (karyopherin subunit beta 1)
- RANBP17 (RAN binding protein 17)
- XPO7 (exportin 7)
- IPO11 (importin 11)
- TNPO2 (transportin 2)
- IPO7 (importin 7)
- XPOT (exportin for tRNA)
- CSE1L (chromosome segregation 1 like)
- IPO13 (importin 13)

Link: https://www.ebi.ac.uk/interpro/entry/IPR001494
